# TCOF1 (treacle ribosome biogenesis factor 1)

Organism: Homo sapiens
Source: RegNetwork

Targets (4):
CSNK2A2, PCNA, UBTF, NOP56
